Organism: Homo sapiens
Source: ChEA3 tissue library, upper GI
Content: genes co-expressed with the factor in samples of this tissue

Co-expressed genes (300):
ENPP7P10, RP11-757C15.4, MVB12A, METTL6, RP11-390M11.1, COL24A1, IL17RD, ABCG5, NRIP3, HSPA1A, RP11-119F7.3, PRSS35, PTN, NPR3, GAS1, ARID2, KRT8P51, CYP27C1, FOS, PHF21A, ATAD2B, COLGALT2, NOL8, PTMAP8, NR2F2,
FBXO5, IGDCC3, THSD7A, ZNF559-ZNF177, CDH11, IL17B, EFNB3, RHOBTB3, ATF2, NFIA, MSX2, RP11-613F7.1, GPM6B, SETP2, RPUSD2, BNIP3P33, RP11-408E1.1, ZEB2, FTOP1, PGGT1B, TMEM213, RP11-112N19.2, GPANK1, ZNF618, HSPE1,
HCFC2, FBN2, PLAT, RP11-615I16.1, ANOS1, VCAN, PEG10, HSPA1B, MDK, ALG5, RP11-161H23.8, AP000662.9, H3-3B, PSTK, EMP3, CNGA3, PEG3, RP11-829H16.2, MYLIP, PCDHB5, GPCPD1, SLIT2, HYPK, CMB9-22P13.1, PCDHAC2,
ELOCP33, GATAD2B, PBX1, PTP4A3, H2BW2, GPC4, TMPOP2, RP1-6P5.2, NLGN4X, PIP4P2, WHAMMP2, SEMA3D, ZNF449, NAALAD2, UFSP2, DPP10, OR2A9P, XCL1, TSPYL2, NRDE2, ACOX3, CSNK1G3, AC111200.2, SESN3, ZNF100,
BDNF, PA2G4P2, FAM133B, TTYH1, PCDHB16, ZMAT4, TWIST2, RP11-95P9.1, SNX7, RPS12, ZNF730, ESD, FAN1, KIT, PCDHGC3, DUSP19, RPL29P7, AC105402.3, SGCB, AKAP12, ROR2, SOST, CRISPLD1, CCDC68, TSLIG1,
MEIS1, AP000866.1, RP11-763B22.11, SSTR3, CH25H, ZNF90P1, HOXA5, MCOLN2, ATP1B2, NOVA1, RP11-558O12.1, DCN, IQGAP2, CA5BP1, AC013429.5, ZKSCAN8, EPS15P1, SLITRK6, RPS3A, FTH1P3, BMP5, TMEM119, SETBP1, NCMAP, GAL3ST4,
COLEC12, CSRP2, PCDH18, AC013399.3, COA5, PPP1R9A, GAB1, RP11-261C10.7, GPC3, GDF6, ANKRD36BP1, ADGRB3, GLI3, CRELD1, PCDH7, TXNDC15, SLC30A4, LSM6, RP11-393N4.2, RPL27, NDUFA11, TCF21, METTL15, CPED1, KRT10,
RP11-159H22.1, COL14A1, SIL1, FOSB, ADGRL2, RSPO3, TET1, SNAI2, RP3-393E18.1, PMF1, ROR1, UBE2E3, PCDHGA3, AKR1C4, SRGAP2D, SERTAD3, RP11-348H3.2, MRPL10, CACHD1, COPG2, PRX, MTRF1LP1, SSBP2, FAM133CP, WNT5A,
EPB41L2, PNISR, TTC31, YBEY, FIBIN, CASP14, SPOP, CPE, CHCHD2P3, RNF150, FRMD8P1, CPHL1P, HTR1E, MTND1P32, KIF26B, SPATS2L, CDKAL1, PGAM1P5, TNRC6C, PDE3A, PPP1R8, IRF1, TIFA, IL11RA, PSD,
GUCY1B1, ZNF214, TUBBP9, ZNF827, MDGA1, MSC, SEMA6C, RPS25, C1QL1, MYOZ3, ROBO2, RBM43, NEK3, ST7L, MIR9-1HG, OST4, ANKRD39, RPL5P7, RP1-140K8.2, LRRN1, C1QTNF4, IGF2BP2, NAP1L5, ZNF22, MTND1P15,
ZNF280D, KLHL23, PNPLA1, EDN3, GDNF, RPL23AP16, RP11-366M4.17, MXRA5, HOXA6, MSANTD2, CBX4, ARID1A, OLFML3, RPP21, PBX3, NKAIN4, OTUD7B, RADIL, KCTD12, RP11-592N21.1, RP11-434D12.1, RP11-686D22.3, ISL2, CYP1B1, MFAP4,
ZNF300, GPR83, BEX3, EMC10, HOXB7, IER5, DOK6, MOCS2, SEC63, SPCS2, ORMDL2, VEGFD, DENND2A, SPON2, VPS54, CTC-559E9.6, PTPRD, SNRNP35, MAU2, VWA5B1, FOXP2, RP11-409K15.1, HOXB5, LRRC4B, ZNF117

Transcription factor: ZFHX4 (zinc finger homeobox 4)
